Duplication of the distal phalanx of hand
Homo sapiens, Human Phenotype Ontology gene annotations

This term applies if one or more of the distal phalanges of the hand are either partially duplicated, depending on severity leading to a broad or bifid appearance of the phalanges, or completely duplicated.

Identifier: HP:0009883
Synonyms: Bifid terminal phalanges; Duplication of the outermost bone of hand; Notched outermost bone of hand; Partial/complete duplication of the distal phalanges of the hand
Parent terms: is a Abnormal distal phalanx morphology of finger; is a Duplication of phalanx of hand
Child terms with annotated genes: Duplication of the distal phalanx of the thumb (9); Duplication of the distal phalanx of the 2nd finger (2); Duplication of the distal phalanx of the 3rd finger (2); Complete duplication of the distal phalanges of the hand (4); Partial duplication of the distal phalanges of the hand (8)

Genes with this phenotype in their diseases (3):
- DVL1 (dishevelled segment polarity protein 1): autosomal dominant Robinow syndrome 1 (OMIM:180700)
- ROR2 (ROR family WNT receptor 2): autosomal recessive Robinow syndrome (OMIM:268310)
- WNT5A (Wnt family member 5A): autosomal dominant Robinow syndrome 1 (OMIM:180700)

Further genes annotated to more specific terms (11):
- FGFR2 (fibroblast growth factor receptor 2)
- FLVCR1 (FLVCR choline and heme transporter 1)
- PAH (phenylalanine hydroxylase)
- LEMD3 (LEM domain containing 3)
- PPP2R3C (protein phosphatase 2 regulatory subunit B''gamma)
- CANT1 (calcium activated nucleotidase 1)
- GDF5 (growth differentiation factor 5)
- GeneID:105804841
- KIF7 (kinesin family member 7)
- BMPR1B (bone morphogenetic protein receptor type 1B)
- TWIST1 (twist family bHLH transcription factor 1)
